Organism: Mus musculus
Source: PathWhiz, Enrichment Map gene sets
Note: members projected from human orthologs

Genes (11):
Ugdh Pygl Gpi1 Hk2 Gusb Gck Ugp2 Pgm2l1 Agl Amy2a5 Ugt2b1

Pathway: Glycogenosis, Type III. Cori Disease, Debrancher Glycogenosis
Identifier: PW122097
